Organism: Homo sapiens
Source: DGIdb

Targets (5):
- S1PR1 (sphingosine-1-phosphate receptor 1): binder; ChEMBL
- S1PR2 (sphingosine-1-phosphate receptor 2): binder; ChEMBL
- S1PR3 (sphingosine-1-phosphate receptor 3): binder; ChEMBL
- S1PR4 (sphingosine-1-phosphate receptor 4): binder; ChEMBL
- S1PR5 (sphingosine-1-phosphate receptor 5): binder; ChEMBL

Compound: FINGOLIMOD LAURYL SULFATE
